GO term: transition between slow and fast fiber
Species: Rattus norvegicus
Database: Gene Ontology annotations
Description: The process of conversion of slow-contracting muscle fibers to a faster character. This may involve increasing of contractile rate, fast myosin gene induction, increase in glycolytic metabolic properties, altered electrophysiology and altered innervation. This process also regulates skeletal muscle adapatation.
Identifier: GO:0014886
Synonyms: transition between slow and fast fibre; transition slow-fast fiber; transition slow-fast fibre
Parent terms: is a regulation of skeletal muscle adaptation
Aspect: biological process
Evidence codes: ISO sequence orthology

Genes annotated directly (2):
- Gtf2i (general transcription factor II I): acts upstream of or within, ISO
- Gtf2ird1 (GTF2I repeat domain containing 1): acts upstream of or within, ISO
